# one-carbon metabolic process

Organism: Arabidopsis thaliana
Source: Gene Ontology annotations
Aspect: biological process
Evidence codes: IEA electronic annotation; TAS traceable author statement

The chemical reactions and pathways involving the transfer of one-carbon units in various oxidation states.

Genes annotated directly (7):
- DFB (DHFS-FPGS homolog B): acts upstream of or within, TAS PMID:11752472 | involved in, IEA
- THY-2 (thymidylate synthase 2): involved in, IEA
- DFC (DHFS-FPGS homolog C): acts upstream of or within, TAS PMID:11752472 | involved in, IEA
- THY-1 (thymidylate synthase 1): involved in, IEA
- DFD (DHFS-FPGS homolog D): acts upstream of or within, TAS PMID:11752472 | involved in, IEA
- GLA1 (Folylpolyglutamate synthetase family protein): acts upstream of or within, TAS PMID:11752472
- AT2G21550 (Bifunctional dihydrofolate reductase/thymidylate synthase): involved in, IEA

Further genes annotated to more specific terms (16):
5-FCL AT2G20830 AT2G38660 AT3G12290 AT4G00600 EDA36 EMB3127 MTHFR1 MTHFR2 SHM1 SHM2 SHM3 SHM4 SHM6 SHM7 THFS

Identifier: GO:0006730
Synonyms: one carbon metabolic process; one carbon metabolism; one-carbon metabolism; one-carbon transfer metabolic process; one-carbon transfer metabolism
Parent terms: is a small molecule metabolic process
Child terms with annotated genes: tetrahydrofolate interconversion (16)
